primary miRNA binding (GO:0070878)
Mus musculus, miEAA, GO Annotations indirect mature

microRNAs (32):
- mmu-let-7b-5p
- mmu-miR-106a-5p
- mmu-miR-106b-5p
- mmu-miR-124-3p
- mmu-miR-125a-5p
- mmu-miR-125b-1-3p
- mmu-miR-125b-2-3p
- mmu-miR-125b-5p
- mmu-miR-133a-3p
- mmu-miR-136-5p
- mmu-miR-137-3p
- mmu-miR-149-5p
- mmu-miR-150-5p
- mmu-miR-15a-5p
- mmu-miR-17-5p
- mmu-miR-181a-5p
- mmu-miR-199a-3p
- mmu-miR-1a-3p
- mmu-miR-20a-5p
- mmu-miR-214-3p
- mmu-miR-223-3p
- mmu-miR-224-5p
- mmu-miR-26a-5p
- mmu-miR-3065-5p
- mmu-miR-30a-5p
- mmu-miR-30c-5p
- mmu-miR-3473d
- mmu-miR-376b-3p
- mmu-miR-669d-5p
- mmu-miR-674-5p
- mmu-miR-92a-3p
- mmu-miR-93-5p
